AMPA glutamate receptor complex (GO:0032281)
Caenorhabditis elegans, WormEnrichr library GO Cellular Component GeneRIF

Set type: genes linked to the term through PubMed papers that mention both

Genes (9):
- apa-2 (AP-2 complex subunit alpha)
- aps-2 (AP complex subunit sigma)
- dpy-23 (AP-2 complex subunit mu)
- glr-1 (Glutamate receptor 1)
- glr-2 (Glutamate receptor 2)
- npr-9 (Galanin-like G-protein coupled receptor npr-9)
- rab-6.2 (Ras-related protein rab-6.2)
- uaf-1 (Splicing factor U2AF 65 kDa subunit)
- usp-46 (Ubiquitin carboxyl-terminal hydrolase 46)
